daf-16 (Forkhead box protein O)
Caenorhabditis elegans, TransmiR v3, ChIP-seq

Level 1: binding at a predicted promoter (67):
- cel-mir-5592-2
- cel-mir-2210
- cel-mir-1829c
- cel-mir-51
- cel-mir-354
- cel-mir-4938
- cel-mir-8192
- cel-mir-4812
- cel-mir-40
- cel-mir-41
- cel-lin-4
- cel-mir-35
- cel-mir-249
- cel-mir-2220
- cel-mir-2216
- cel-mir-4925
- cel-mir-4810b
- cel-mir-5550
- cel-mir-4810a
- cel-mir-4809
- cel-mir-36
- cel-mir-34
- cel-mir-245
- cel-mir-8186-1
- cel-mir-71
- cel-mir-8209
- cel-mir-37
- cel-mir-39
- cel-mir-799
- cel-mir-4805
- cel-mir-4927
- cel-mir-43
- cel-mir-42
- cel-mir-1018
- cel-mir-254
- cel-mir-790
- cel-mir-75
- cel-mir-1830
- cel-mir-4929
- cel-mir-4808
- cel-mir-82
- cel-mir-52
- cel-mir-2221
- cel-mir-800
- cel-mir-4920
- cel-mir-1829b
- cel-mir-55b
- cel-mir-58a
- cel-mir-4923a
- cel-mir-1819
- cel-mir-4807
- cel-mir-53
- cel-mir-60
- cel-mir-62
- cel-mir-4813
- cel-mir-4921
- cel-mir-4806
- cel-mir-235
- cel-mir-243
- cel-mir-5595
- cel-mir-2212
- cel-mir-239a
- cel-mir-4923b
- cel-mir-2
- cel-mir-38
- cel-mir-1832a
- cel-mir-246

Level 2: binding at a promoter supported by high-throughput data (15):
cel-mir-2215, cel-mir-66, cel-mir-55, cel-mir-54, cel-mir-65, cel-mir-229, cel-let-7, cel-mir-228, cel-mir-74, cel-mir-2213, cel-mir-44, cel-mir-56, cel-mir-64, cel-mir-8186-2, cel-mir-73
